Organism: Candida dubliniensis CD36
Source: Gene Ontology annotations
Aspect: biological process
Evidence codes: IEA electronic annotation

Genes annotated directly (2):
- CD36_21630 (RNA methyltransferase): acts upstream of or within, IEA
- CGT1 (mRNA guanylyltransferase): acts upstream of or within, IEA

GO term: 7-methylguanosine RNA capping
The sequence of enzymatic reactions by which the RNA 5' cap structure, an inverted 7-methylguanosine linked via a 5'-5' triphosphate bridge (m7G(5')ppp(5')X) to the first transcribed residue, is added to a nascent transcript. Additional methylation can occur on the ribose sugars of the first and second nucleotides adjacent to the m7G nRNA cap. These methylations are often referred to as N6,2'-O-dimethyladenosine (m6,2A) and N6,2'-O-dimethylguanosine (m6,2G), respectively.
Identifier: GO:0009452
Synonyms: m(7)G RNA capping
Parent terms: is a RNA capping
